Relations of Homo sapiens SRI in curated interaction databases, through Pathway Commons

SRI interacts with ACBD3 (IntAct) [PMID 23572552]; ACTB (IntAct/BioGRID) [PMID 26496610]; ALG2 (BioGRID) [PMID 12804766]; ANAPC2 (BioGRID) [PMID 35271311]; ANLN (BioGRID) [PMID 35271311]; ANXA11 (HPRD) [PMID 9268363]; ANXA7 (IntAct/BioGRID/HPRD) [PMID 9268363, 17699613]; ATOH1 (BioGRID) [PMID 27542412]; ATP2A2 (IntAct/BioGRID) [PMID 33060591]; ATXN3 (IntAct/BioGRID) [PMID 26496610]; BRCA1 (BioGRID) [PMID 34591612]; BRD4 (BioGRID) [PMID 32416067]; C12orf57 (BioGRID) [PMID 26344197]; CACNA1C (BioGRID/HPRD) [PMID 9668070]; CACNA1S (BioGRID/HPRD) [PMID 9668070]; CALCOCO2 (IntAct/DIP/BioGRID/HPRD) [PMID 16189514, 18330356, 25416956]; CCNF (BioGRID) [PMID 36114006]; CFTR (IntAct) [PMID 36012204]; EGLN3 (BioGRID) [PMID 26972000]; ENO1 (BioGRID) [PMID 26344197]; FKBP1B (IntAct) [PMID 33060591]; FN1 (IntAct/BioGRID) [PMID 19738201]; FXN (BioGRID) [PMID 31536960]; G3BP1 (BioGRID) [PMID 26777405]; GATD3 (BioGRID) [PMID 31536960].
SRI interacts with GCA (BIND/IntAct/DIP/BioGRID/HPRD) [PMID 12804766, 18330356]; GLRX5 (BioGRID) [PMID 31536960]; GRIK1 (IntAct) [PMID 35914814]; GUK1 (BioGRID) [PMID 31536960]; HAUS2 (BioGRID) [PMID 23443559]; HINT1 (BioGRID) [PMID 31536960]; HNF1A (BIND) [PMID 14988562]; ISCA2 (BioGRID) [PMID 31536960]; ITGA4 (BioGRID) [PMID 22623428]; LGALS9 (BioGRID) [PMID 31995728]; MAPT (IntAct) [PMID 35063084]; MAX (BIND) [PMID 12808131]; MORC3 (IntAct) [PMID 35914814]; MPI (BioGRID) [PMID 26344197]; MPST (BioGRID) [PMID 31536960]; MSRB3 (BioGRID) [PMID 31536960]; MSX2 (BioGRID) [PMID 35356984]; MTNR1A (IntAct/BioGRID) [PMID 26514267]; MYC (BIND/BioGRID) [PMID 12808131, 35013218]; MYCN (BioGRID) [PMID 35013218]; MYH14 (IntAct/BioGRID) [PMID 26496610]; NHLRC2 (BioGRID) [PMID 31594818]; NOL10 (BioGRID) [PMID 35271311]; NRAS (IntAct/BioGRID) [PMID 18230642, 18624398]; NUDCD1 (IntAct) [PMID 29021621].
SRI interacts with PDCD6IP (BioGRID) [PMID 26344197]; PDE4C (IntAct/BioGRID) [PMID 25416956, 32296183]; PIR (BioGRID) [PMID 26344197]; PLK1 (BioGRID) [PMID 24427308]; PPA2 (BioGRID) [PMID 31536960]; PRKN (BioGRID) [PMID 35987950]; PRR13 (IntAct/BioGRID) [PMID 25416956]; PSAP (BioGRID) [PMID 31536960]; PSEN2 (IntAct/BioGRID/HPRD) [PMID 10748169]; PTBP3 (IntAct) [PMID 22575643]; RAB11FIP5 (BioGRID) [PMID 31536960]; RUVBL1 (BioGRID) [PMID 17643375]; RYR2 (BioGRID/HPRD) [PMID 7592856, 33060591]; RYR3 (BioGRID) [PMID 33060591]; SHBG (BIND/BioGRID/HPRD) [PMID 15862967]; SIGMAR1 (IntAct/BioGRID) [PMID 33060591]; SMAD2 (IntAct/BioGRID/HPRD) [PMID 15231748]; SNCA (BioGRID) [PMID 17893145]; SOD1 (BioGRID) [PMID 26344197]; SRPK2 (IntAct/BioGRID) [PMID 23602568]; SSNA1 (BioGRID) [PMID 26344197]; STAT3 (IntAct/DIP/BioGRID) [PMID 18330356, 21988832]; TAF1 (BIND) [PMID 12808131]; TCF12 (IntAct/BioGRID) [PMID 25416956]; TIAL1 (BioGRID) [PMID 26344197].
SRI interacts with TKT (BioGRID) [PMID 26344197]; TOLLIP (BioGRID) [PMID 33545068]; TRIM14 (BioGRID) [PMID 29053956]; TRIM67 (BioGRID) [PMID 36215168]; TXNDC12 (BioGRID) [PMID 31536960]; UBQLN2 (BioGRID) [PMID 33277362]; USHBP1 (IntAct/BioGRID) [PMID 32296183]; VAPA (IntAct/BioGRID) [PMID 26496610]; VCAM1 (IntAct/BioGRID) [PMID 19738201, 22623428].
SRI is in a complex with ANXA7 (CORUM) [PMID 9268363]; GCA (CORUM) [PMID 12804766].